Structure: dermis papillary layer
Species: Mus musculus
Database: Alliance of Genome Resources curated wild-type expression
Identifier: EMAPA:35282
Parent terms: part of dermis
Aspect: anatomical structure

Genes expressed here (9):
- Matn4 (matrilin 4): (TS27, immunohistochemistry) PMID:11279097
- Trps1 (transcriptional repressor GATA binding 1): (TS28, immunohistochemistry) PMID:18054290
- Prrx1 (paired related homeobox 1): (TS27, immunohistochemistry) PMID:31278164
- Pcna (proliferating cell nuclear antigen): (TS28, immunohistochemistry) PMID:19470461
- Ncam1 (neural cell adhesion molecule 1): (TS27, immunohistochemistry) PMID:9815282
- Sox21 (SRY (sex determining region Y)-box 21): (TS28, immunohistochemistry) PMID:19470461
- Dipk2a (divergent protein kinase domain 2A): (TS28, RNA in situ) PMID:18651652; (TS27, RNA in situ) PMID:18651652
- Tcf7l1 (transcription factor 7 like 1 (T cell specific, HMG box)): (TS28, knock-in reporter) PMID:25038042
- Snai1 (snail family zinc finger 1): (TS28, immunohistochemistry) PMID:16568079
